# beta-mannosidase activity (GO:0004567)

Organism: Homo sapiens
Source: miEAA, GO Annotations indirect mature

microRNAs (1):
hsa-miR-335-5p
